PFOCR Pathway Figure Associations 2024
Organism: Homo sapiens
Source: Harmonizome
Sets of genes/proteins extracted from pathway figures in research publications using optical character recognition, updated for 2024

## PMC10526873__F1
G Protein-Coupled Estrogen Receptor (GPER) in Vascular Pathology and Physiology (Pathway Figure Optical Character Recognition, )
Genes: EGF, EGFR, HBEGF, SRC, TNF

## PMC153558__F3
Model of the maternal Radar signaling pathway mediating early steps of dorsoventral axis formation (Pathway Figure Optical Character Recognition, )
Genes: BMP4, BMP7, SMAD1, SMAD5

## PMC2671376__F7
Signaling in the PI3K/Akt pathway and deregulations detected in GRMD skeletal muscle (Pathway Figure Optical Character Recognition, )
Genes: IDE, MTOR, PTEN

## PMC10311114__F2
Adiponectin and metabolic cardiovascular diseases: Therapeutic opportunities and challenges (Pathway Figure Optical Character Recognition, )
Genes: ADIPOR1, ADIPOR2, CDH13

## PMC1856802__F5
Canonical Wnt signalling pathway and its APC partner in colon cancer development (Pathway Figure Optical Character Recognition, )
Genes: BCL9, CDH1, CTNNB1, FER, FYN

## PMC10138595__F3
PGE2 Promotes Immunoregulation through Cross-Regulation between Beta-catenin and NFKB by Activating the Wnt-Beta-catenin Signaling Pathways (Pathway Figure Optical Character Recognition, )
Genes: APC, CTNNB1, GSK3B

## PMC3012182__F1
TRPM channels in insulin secretion (Pathway Figure Optical Character Recognition, )
Genes: TRPM2, TRPM3, TRPM4, TRPM5

## PMC2898136__F1
Eicosanoids and cancer (Pathway Figure Optical Character Recognition, )
Genes: MT-CO2, LTA, LTB, PGD, PGF

## PMC10831399__F3
NRP-1 gene expression generating axis of stem-cell properties (Pathway Figure Optical Character Recognition, )
Genes: LIN28B, NANOG, NRP1

## PMC2992886__F3
Genes associated with autoimmunity regulate the CD40/NFKB signaling pathway (Pathway Figure Optical Character Recognition, )
Genes: CD40, TRAF1, TRAF2

## PMC2666018__F12
Differential Requirement for MEK/ERK and SMAD Signaling in PAI-1 and CTGF Expression in Response to Microtubule Disruption (Pathway Figure Optical Character Recognition, )
Genes: EGFR, PPM1A, RHOA, SRC

## PMC1140591__F7
Signaling model for hypoxic activation of HIF-1 (Pathway Figure Optical Character Recognition, )
Genes: HIF1A, VHL

## PMC2527273__F2
The signaling pathway of Type II, FasL signaling-induced apoptosis, adapted from Bagci et al (Pathway Figure Optical Character Recognition, )
Genes: BAX, BID, CASP3, CASP8, CASP9

## PMC10531420__F6
Seasonal Developing Xylem Transcriptome Analysis of Pinus densiflora Unveils Novel Insights for Compression Wood Formation (Pathway Figure Optical Character Recognition, )
Genes: CAD, COMT, PRX

## PMC1172066__F8
Model depicting how inner ear polarity is generated in response to extracellular signals (Pathway Figure Optical Character Recognition, )
Genes: GBX2, PAX2, SHH

## PMC10138623__F6
TLR4–RAGE crosstalk participates in the HG-enhanced LPS-induced inflammation in BAMs (created with BioRender (Pathway Figure Optical Character Recognition, )
Genes: HMGB1, MYD88, S100A8, TLR4

## PMC3103541__F8
Long-Term Continuous Corticosterone Treatment Decreases VEGF Receptor-2 Expression in Frontal Cortex (Pathway Figure Optical Character Recognition, )
Genes: CORT, MTOR, PTEN

## PMC10869786__F7
The mechanism by which FXR promotes NSCLC metastasis (Pathway Figure Optical Character Recognition, )
Genes: IL6ST, JAK2, STAT3

## PMC2483283__F4
Coexpression of the genes for fatty acid biosynthesis (Pathway Figure Optical Character Recognition, )
Genes: ACP1, ACP4, ACP5

## PMC101920__F1
Late steps of AdoCbl biosynthesis in S (Pathway Figure Optical Character Recognition, )
Genes: ADO, APP, ME2

## PMC10887079__F1
Nrf2 signaling pathway (Pathway Figure Optical Character Recognition, )
Genes: CUL3, KEAP1, RBX1

## PMC10222038__F1
Vitamin D metabolic pathway (Pathway Figure Optical Character Recognition, )
Genes: CYP27B1, CYP2R1, MOK

## PMC2650409__F6
c-Src Regulates Akt Signaling in Response to Ghrelin via Beta-Arrestin Signaling-Independent and -Dependent Mechanisms (Pathway Figure Optical Character Recognition, )
Genes: MLST8, MTOR, PDK1, REST, RICTOR, SRC

## PMC3145576__F5
Pathway analysis of proteins detected at elevated concentrations during time course analysis in lung following intratracheal instillation of 20 µg carbon nanoparticles (CNP) (Pathway Figure Optical Character Recognition, )
Genes: CCL22, F7, IL1B, IL4, TNF, VWF

## PMC1087583__F5
The secretory pathway and UPR under different conditions (Pathway Figure Optical Character Recognition, )
Genes: SEC63, UBA1, VPS41

## PMC2443854__F1
The Essential Components of Nodal SignalingTGFB proteins are synthesized as pre-pro-proteins requiring cleavage of the signal peptide (black) and prodomain (orange) prior to dimerization of active ligand (red diamonds) (Pathway Figure Optical Character Recognition, )
Genes: FOXH1, GDF1, NODAL, SMAD2, SMAD3, SMAD4

## PMC2495063__F3
Germline Mutations and Variants in the Succinate Dehydrogenase Genes in Cowden and Cowden-like Syndromes. (Pathway Figure Optical Character Recognition, )
Genes: HIF1A, MTOR, PTEN, TSC2

## PMC10500222__F5
CELF2 affects ferroptosis via the Wnt/Beta-catenin pathway (Pathway Figure Optical Character Recognition, )
Genes: CELF2, MT-CO2, CTNNB1, GPX4, LRP6, PAK1

## PMC2195768__F6
Proposed signaling pathway of the purinergic receptor: regulation of cardiac autonomic activity (Pathway Figure Optical Character Recognition, )
Genes: FYN, TEC

## PMC11186353__F3
Illustration representing the sites of action of different polyphenols in asthma pathway (Pathway Figure Optical Character Recognition, )
Genes: CD4, IL25, IL33, TSLP

